Organism: Candida parapsilosis CDC317
Source: Gene Ontology annotations
Aspect: molecular function
Evidence codes: ISM sequence model

Genes annotated directly (1):
- tW(UCA)1mt: enables, ISM PMID:9023104

GO term: UGA codon-amino acid adaptor activity
A triplet codon-amino acid adaptor activity that recognizes a UGA codon.
Identifier: GO:0033415
Synonyms: TGA codon-amino acid adaptor activity
Parent terms: is a triplet codon-amino acid adaptor activity
